Organism: Homo sapiens
Source: Enrichr library Rummagene transcription factors
Set type: gene sets mined from supplementary tables of open-access papers
Resource: https://rummagene.com/

Genes (30):
ESR1, TOP1, ALK, KIT, AKT1, RNF43, ATM, NOTCH2, BUB1B, BTK, EGFR, JAK3, BMPR1A, PIK3CA, RICTOR, FANCG, FLT1, PAK3, TP53, GNAS, APC, PKHD1, PTEN, TEK, CXCR4,
KRAS, CUL3, SPRY4, ERBB4, KDM5A

Set: PMC9685809-DataSheet 2.pdf-24-ZNF217 ZNF217
Study: PMC9685809
